Organism: Drosophila melanogaster
Source: FlyEnrichr library GO Biological Process 2018
Set type: genes annotated to a Gene Ontology biological process

Genes (23):
- Akt (Akt kinase)
- babo (baboon)
- BI-1 (Bax Inhibitor-1)
- CG12384 (uncharacterized protein)
- chico (chico)
- daw (dawdle)
- InR (Insulin-like receptor)
- Lkb1 (Lkb1 kinase)
- mio (missing oocyte)
- Nup44A (Nucleoporin at 44A)
- Pi3K92E (Phosphatidylinositol 3-kinase 92E)
- Ras85D (Ras oncogene at 85D)
- Rheb (Ras homolog enriched in brain)
- Rich (RIC1 homolog)
- Rubicon (rubicon)
- Sec61alpha (Sec61 alpha subunit)
- Sec61beta (Sec61 beta subunit)
- Sec61gamma (Sec61 gamma subunit)
- sesB (stress-sensitive B)
- Sik3 (Salt-inducible kinase 3)
- Smox (Smad on X)
- Timp (Tissue inhibitor of metalloproteases)
- wcy (wacky)

Set: negative regulation of cellular catabolic process (GO:0031330)
